# AMP binding

Organism: Gallus gallus
Source: Gene Ontology annotations
Aspect: molecular function
Evidence codes: IBA biological aspect of ancestor; IEA electronic annotation

Binding to AMP, adenosine monophosphate.

Genes annotated directly (3):
- APRT (adenine phosphoribosyltransferase): enables, IBA; IEA
- PRKAG1 (protein kinase AMP-activated non-catalytic subunit gamma 1): enables, IBA
- PRKAG2 (protein kinase AMP-activated non-catalytic subunit gamma 2): enables, IBA

Genes annotated directly: enables, IEA (5):
- CFAP45 (cilia and flagella associated protein 45)
- ACSS1B (acyl-CoA synthetase short chain family member 1B)
- FBP1 (fructose-bisphosphatase 1)
- ACSS1A (acyl-CoA synthetase short chain family member 1A)
- PYGL (phosphorylase, glycogen, liver)

Identifier: GO:0016208
Parent terms: is a adenyl ribonucleotide binding; is a anion binding; is a cation binding
